Organism: Caenorhabditis elegans
Source: Alliance of Genome Resources curated wild-type expression

Genes expressed here (6):
- egl-18 (Putative transcription factor egl-18): (Nematoda Life Stage, in situ reporter) PMID:11532911
- elt-6 (Transcription factor elt-6): (Nematoda Life Stage, in situ reporter) PMID:11532911
- hlh-2 (Helix-loop-helix protein hlh-2): (Nematoda Life Stage, immunohistochemistry) PMID:9187144
- lag-2 (Protein lag-2): (Nematoda Life Stage, in situ reporter) PMID:9012530
- med-1 (GATA-type domain-containing protein): (Nematoda Life Stage, in situ reporter) PMID:11463373
- pha-4 (Defective pharyngeal development protein 4): (Nematoda Life Stage, immunohistochemistry) PMID:9649499

Structure: MSapp
embryonic cell
Identifier: WBbt:0006036
Parent terms: is a embryonic cell
